Disease: epidermolysis bullosa with congenital localized absence of skin and deformity of nails
Species: Rattus norvegicus
Database: Rat Genome Database disease ontology annotations
Description: An autosomal dominant dystrophic epidermolysis bullosa characterized by severe blistering of skin and mucous membranes, congenital absence of skin on the lower extremities and congenital absence or deformity of nails that has material basis in heterozygous mutation in the COL7A1 gene on chromosome 3p21.31.
Identifier: DOID:0111347
Synonyms: EBD, Bart type; epidermolysis bullosa dystrophica, Bart type
Parent terms: is a physical disorder; is a autosomal dominant dystrophic epidermolysis bullosa
Evidence codes: ISO sequence orthology

Genes annotated directly (1):
- Col7a1 (collagen type VII alpha 1 chain): ISO from CTD; ISO from OMIM; ISO from ClinVar PMID:10084325
